# GOBP_NEGATIVE_REGULATION_OF_TRANSMISSION_OF_NERVE_IMPULSE

Organism: Homo sapiens
Source: MSigDB 2026.2.Hs, GO biological process

negative regulation of transmission of nerve impulse

Members (7):
- GRP (gastrin releasing peptide)
- AVP (arginine vasopressin)
- AVPR1A (arginine vasopressin receptor 1A)
- GLRA1 (glycine receptor alpha 1)
- NPY2R (neuropeptide Y receptor Y2)
- MTNR1B (melatonin receptor 1B)
- HCRT (hypocretin neuropeptide precursor)

Exact source: GO:0051970
